GO term: cholesterol 26-hydroxylase activity
Species: Homo sapiens
Database: Gene Ontology annotations
Description: Catalysis of the reaction: cholesterol + H+ NADPH + O2 = 26-hydroxycholesterol + H2O + NADP+.
Identifier: GO:0031073
Parent terms: is a steroid hydroxylase activity; is a oxidoreductase activity, acting on paired donors, with incorporation or reduction of molecular oxygen, another compound as one donor, and incorporation of one atom of oxygen
Aspect: molecular function
Evidence codes: IBA biological aspect of ancestor; IDA direct assay

Genes annotated directly (1):
- CYP27A1 (cytochrome P450 family 27 subfamily A member 1): enables, IDA PMID:12077124; IDA PMID:9660774; IBA
